Organism: Rattus norvegicus
Source: miRDB v6.0
Method: targets predicted by MirTarget, scored from 50 to 100; a score above 80 is most likely real

Predicted targets, score 80 to 90 (17):
Hoxd13, Plag1, Arel1, Mapk10, Sos2, Inip, Mb21d2, Cldn23, Siah1, Sqstm1, Arhgef9, Lamc2, Ing5, Calcrl, C1h11orf58, Cdc50a, Cbx7

Predicted targets, score 90 to 100 (5):
Dcaf7, Erbb4, Fhdc1, Gba2, Spata7

microRNA: rno-miR-193b-3p
